Disease: Skin/Hair/Eye Pigmentation, Variation In, 3
Species: Rattus norvegicus
Database: Rat Genome Database disease ontology annotations
Identifier: DOID:9000570
Synonyms: EYCL1; eye color 1; EYE COLOR, GREEN/BLUE; GEY; SHEP3; SKIN/HAIR/EYE PIGMENTATION 3, BLUE/GREEN EYE COLOR
Parent terms: is a pigmentation disease; is a melanoma; is a Skin Abnormalities
Evidence codes: ISO sequence orthology

Genes annotated directly (1):
- Tyr (tyrosinase): ISO from OMIM; ISO from ClinVar PMID:10987646
